# Essential amino acids (EAA)

Organism: Homo sapiens
Source: miEAA, SM2miR mature

microRNAs (4):
hsa-miR-1-3p, hsa-miR-499a-5p, hsa-miR-208b-3p, hsa-miR-23a-3p
